# abnormal circulating bilirubin level

Organism: Mus musculus
Source: Mouse Genome Informatics, Mammalian Phenotype annotations of single-gene genotypes

any anomaly in the concentration in the blood of the bile pigment bilirubin, normally found in the liver and in red blood cells

Genes whose perturbation gives this phenotype (4):
- Atp7b (ATPase, copper transporting, beta polypeptide): Atp7b<m1Btlr>/Atp7b<m1Btlr>
- Abcb4 (ATP-binding cassette, sub-family B member 4): Abcb4<tm1Bor>/Abcb4<tm1Bor> PMID:8106172
- Lama4 (laminin, alpha 4): Lama4<tm1Ktry>/Lama4<tm1Ktry> PMID:11809810
- hubb (hyper-unconjugated bilirubinemia): hubb/hubb PMID:4086788

Further genes annotated to more specific terms (241):
1700025G04Rik, 1700030J22Rik, 4833420G17Rik, Abcb11, Abcc2, Abcc3, Abcg2, Acmsd, Acsl5, Actl6a, Acy1, Add2, Agbl4, Agl, Ank1, Anp32b, Asb18, Atp11c, Atp13a3, Atp8b1, Baiap2l2, Barx2, Bbs4, Bcl2l15, Bcorl1,
Becn1, C2cd4b, C3, C5ar2, Capn10, Casp4, Ccdc90b, Cd209b, Cdh20, Cfap107, Chtf18, Clcn1, Clpp, Cnot3, Cog6, Cog8, Col11a2, Cpa5, Crlf2, Csmd3, Csnk2a2, Ctsa, Ctso, Ctu1, Cyp20a1,
Cyp27b1, Cyp4b1, Cyp7a1, Dct, Dcun1d3, Degs1, Dnajc13, Dock6, Dock9, Dusp16, Dynll1, Enc1, Entpd5, Fabp1, Fah, Fam114a1, Fbrs, Fbxo42, Fbxo48, Fbxo7, Fech, Fis1, Fndc9, Foxo1, Galk2,
Galnt3, Gcn1, Gdf10, Gfi1b, Gmeb2, Gnb1l, Golga5, Golt1a, Gpbp1, Gpc4, Gpi1, Gpn1, Grin3b, Gtsf1l, H2-T24, Hadha, Hk1, Hnf1a, Hnf4a, Ifi27l2a, Ift43, Igfbp6, Il2, Il6st, Ing2,
Inhbb, Irgq, Jag1, Jakmip2, Kbtbd7, Kcnb2, Kctd1, Keg1, Krtcap2, Kynu, Lactb, Lat, Lca5l, Ldha, Lrp6, Maf, Man2a1, Mansc4, Mfsd1, Mgrn1, Mmaa, Mrpl3, Mrpl39, Myo1g, Naa10,
Ncoa3, Ndufa1, Nfat5, Nfe2l2, Nr1h4, Nup62cl, Nxn, Or1e1c, Padi4, Parp11, Pbx3, Pcdh9, Pdcd6ip, Pde2a, Pdss2, Pfkm, Pi16, Pibf1, Pik3c2a, Pitpna, Pklr, Pkn2, Pla2g7, Pmel, Pon3,
Ppp4c, Prdm13, Prelp, Prkab1, Prkag1, Psmc2, Pus1, Rab3gap2, Rad1, Rapgef2, Rasa3, Rbm4b, Rbpj, Rdx, Reg3b, Rgsc627, Rhbdl1, Rint1, Riok2, Rnf125, Robo3, Rwdd1, Scrn1, Setd6, Sh3bp4,
Sh3tc1, Shfl, Sik3, Ska2, Skor1, Slain2, Slbp, Slc10a1, Slc29a3, Slc37a1, Slc44a4, Slc46a1, Slc6a20b, Slco1b2, Smarca2, Smc5, Smg1, Sofu1, Spink12, Spns2, Spred2, Spta1, Sptb, Ssh2, Stoml2,
Stt3b, Stx16, Susd6, Syngr2, Tax1bp3, Tbc1d31, Tex2, Thap12, Thoc7, Timm17b, Timm8a1, Tlk1, Tmem115, Tmem127, Tmem37, Tmem63b, Tnks, Tpi1, Tram1, Ttc32, Tulp3, Ube2d1, Ugt1a2, Unc93b1, Usp33,
Usp53, Vcpkmt, Vps51, Wdhd1, Wdr53, Wwox, Ywhab, Zbtb20, Zcchc3, Zdhhc13, Zfand6, Zfp334, Zfp513, Zfp551, Zmynd12, Znhit2

Identifier: MP:0001569
Parent terms: is a abnormal blood homeostasis
Child terms with annotated genes: increased circulating bilirubin level (201); decreased circulating bilirubin level (43)
